microRNA set: NONMMUG008872
Species: Mus musculus
Database: miEAA, NPInter mature

microRNAs (2):
- mmu-miR-495-3p
- mmu-miR-1192
